Phenotype: abnormal lymph organ size
Species: Mus musculus
Database: Mouse Genome Informatics, Mammalian Phenotype annotations of single-gene genotypes
Description: change in the normal size of lymphatic tissues
Identifier: MP:0002221
Parent terms: is a abnormal immune system organ morphology
Child terms with annotated genes: small lymphoid organs (16); abnormal lymph node size (535); large lymphoid organs (34); abnormal spleen size (1174); abnormal thymus size (576)
Further genes annotated only to more specific terms: 1685

Genes whose perturbation gives this phenotype (6):
- Lat (linker for activation of T cells): Lat<tm1.1Lov>/Lat<tm1.1Lov> PMID:12065840
- Il2ra (interleukin 2 receptor, alpha chain): Il2ra<tm1Dw>/Il2ra<tm1Dw> PMID:7584142
- Fas (Fas cell surface death receptor): Fas<lpr-cg>/Fas<lpr-cg> PMID:2406366; Fas<tm1Osa>/Fas<tm1Osa> PMID:7581453
- Nfkb1 (nuclear factor of kappa light polypeptide gene enhancer in B cells 1, p105): Nfkb1<tm1Brv>/Nfkb1<tm1Brv> PMID:9529315
- Tnfsf13b (tumor necrosis factor (ligand) superfamily, member 13b): Tnfsf13b<tm1Cleg>/Tnfsf13b<tm1Cleg> PMID:11520463
- Itgb2 (integrin beta 2): Itgb2<tm2Bay>/Itgb2<tm2Bay> PMID:9653089
